# core promoter sequence-specific dna binding

Organism: Homo sapiens
Source: Harmonizome dataset GO Molecular Function Annotations
Set type: molecular function
Association: gene-molecular function associations from curated gene annotations
Measurement: association by literature curation

Interacting selectively and non-covalently with a sequence of DNA that is part of a core promoter region composed of the transcription start site and binding sites for the basal transcription machinery. The transcribed region might be described as a gene, cistron, or operon. (Gene Ontology, GO_0001046)

Genes (82):
- BMAL1 (basic helix-loop-helix ARNT like 1)
- NFIL3 (nuclear factor, interleukin 3 regulated)
- SP3 (Sp3 transcription factor)
- PDX1 (pancreatic and duodenal homeobox 1)
- NFYA (nuclear transcription factor Y subunit alpha)
- MEOX1 (mesenchyme homeobox 1)
- TBR1 (T-box brain transcription factor 1)
- TAF1B (TATA-box binding protein associated factor, RNA polymerase I subunit B)
- PAX6 (paired box 6)
- GATA6 (GATA binding protein 6)
- REST (RE1 silencing transcription factor)
- SMAD1 (SMAD family member 1)
- SIRT1 (sirtuin 1)
- EGR1 (early growth response 1)
- RUVBL2 (RuvB like AAA ATPase 2)
- SMAD5 (SMAD family member 5)
- RBPJ (recombination signal binding protein for immunoglobulin kappa J region)
- MTF1 (metal regulatory transcription factor 1)
- CREM (cAMP responsive element modulator)
- HEYL (hes related family bHLH transcription factor with YRPW motif like)
- ZNF750 (zinc finger protein 750)
- CRY1 (cryptochrome circadian regulator 1)
- RUNX2 (RUNX family transcription factor 2)
- STAT1 (signal transducer and activator of transcription 1)
- GATA1 (GATA binding protein 1)
- HOXB3 (homeobox B3)
- ATF4 (activating transcription factor 4)
- H2AZ1 (H2A.Z variant histone 1)
- SMYD3 (SET and MYND domain containing 3)
- SOX3 (SRY-box transcription factor 3)
- FOS (Fos proto-oncogene, AP-1 transcription factor subunit)
- NRIP1 (nuclear receptor interacting protein 1)
- SOX11 (SRY-box transcription factor 11)
- PROX1 (prospero homeobox 1)
- CIART (circadian associated repressor of transcription)
- PPARG (peroxisome proliferator activated receptor gamma)
- MACROH2A1 (macroH2A.1 histone)
- MITF (melanocyte inducing transcription factor)
- TOP1 (DNA topoisomerase I)
- TFAP2A (transcription factor AP-2 alpha)
- IRF7 (interferon regulatory factor 7)
- RREB1 (ras responsive element binding protein 1)
- NR1D1 (nuclear receptor subfamily 1 group D member 1)
- GATA3 (GATA binding protein 3)
- SPI1 (Spi-1 proto-oncogene)
- STAT5A (signal transducer and activator of transcription 5A)
- EP300 (EP300 lysine acetyltransferase)
- SOX4 (SRY-box transcription factor 4)
- WBP2 (WW domain binding protein 2)
- ZNF277 (zinc finger protein 277)
- MAZ (MYC associated zinc finger protein)
- ZNF431 (zinc finger protein 431)
- ESR2 (estrogen receptor 2)
- ZNF335 (zinc finger protein 335)
- RORA (RAR related orphan receptor A)
- SP1 (Sp1 transcription factor)
- SOX9 (SRY-box transcription factor 9)
- HNF4A (hepatocyte nuclear factor 4 alpha)
- CHD2 (chromodomain helicase DNA binding protein 2)
- SOX8 (SRY-box transcription factor 8)
- NR4A2 (nuclear receptor subfamily 4 group A member 2)
- CLOCK (clock circadian regulator)
- KMT2A (lysine methyltransferase 2A)
- ESR1 (estrogen receptor 1)
- SOX1 (SRY-box transcription factor 1)
- THRAP3 (thyroid hormone receptor associated protein 3)
- MTA1 (metastasis associated 1)
- PRMT5 (protein arginine methyltransferase 5)
- TFAP2B (transcription factor AP-2 beta)
- KLF10 (KLF transcription factor 10)
- NLRC5 (NLR family CARD domain containing 5)
- MEF2C (myocyte enhancer factor 2C)
- NR1D2 (nuclear receptor subfamily 1 group D member 2)
- TP53 (tumor protein p53)
- YAP1 (Yes1 associated transcriptional regulator)
- PAX8 (paired box 8)
- MYOCD (myocardin)
- STAT5B (signal transducer and activator of transcription 5B)
- USP3 (ubiquitin specific peptidase 3)
- TAL1 (TAL bHLH transcription factor 1, erythroid differentiation factor)
- STAT6 (signal transducer and activator of transcription 6)
- NFATC1 (nuclear factor of activated T cells 1)

Link: http://amigo.geneontology.org/amigo/term/GO:0001046
